Organism: Homo sapiens
Source: MSigDB 2026.2.Hs, GO biological process

Members (15):
BAZ2A, BEND3, EED, EZH2, H1-2, JARID2, KDM5A, PHF2, PHF8, RRP8, SIRT1, SIRT2, SMARCA5, SUV39H1, SUZ12

Gene set: GOBP_FACULTATIVE_HETEROCHROMATIN_FORMATION
facultative heterochromatin formation
Exact source: GO:0140718
